Organism: Xenopus tropicalis
Source: Xenbase phenotype annotations

Genes whose perturbation gives this phenotype (1):
- ptf1a: CRISPR PMID:25897376

Phenotype: absent pancreas
Absence of pancreas.
Identifier: XPO:0125064
Synonyms: missing pancreas
